Organism: Xenopus laevis
Source: Alliance of Genome Resources disease annotations
Evidence codes: IEA electronic annotation

Associated genes (2):
- bmp4.L (bone morphogenetic protein 4 L homeolog): implicated via orthology, IEA based on BMP4 (Hsa)
- bmp4.S (bone morphogenetic protein 4 S homeolog): implicated via orthology, IEA based on BMP4 (Hsa)

Disease: orofacial cleft 11
An orofacial cleft that has material basis in heterozygous mutation in the BMP4 gene on chromosome 14q22.
Identifier: DOID:0080404
Synonyms: nonsyndromic cleft lip with or without cleft palate 11; OFC11
Parent terms: is a orofacial cleft; is a cleft lip
